microRNA set: RNASEH2A
Species: Homo sapiens
Database: miEAA, miRTarBase mature

microRNAs (2):
hsa-miR-125b-5p hsa-miR-25-3p
